Organism: Gallus gallus
Source: Gene Ontology annotations
Aspect: biological process
Evidence codes: IEA electronic annotation

Genes annotated directly (1):
- OTUD4 (OTU deubiquitinase 4): involved in, IEA

Further genes annotated to more specific terms (1):
- PARK7 (Parkinsonism associated deglycase)

GO term: regulation of protein K48-linked deubiquitination
Any process that modulates the frequency, rate or extent of protein K48-linked deubiquitination.
Identifier: GO:1903093
Parent terms: is a regulation of protein deubiquitination
Regulates: regulates protein K48-linked deubiquitination
Child terms with annotated genes: negative regulation of protein K48-linked deubiquitination (1)
